Compound: COMPOUND 3 [PMID: 23849879]
Species: Homo sapiens
Database: DGIdb

Targets (4):
- KLK7 (kallikrein related peptidase 7): inhibitor; GuideToPharmacology
- ST14 (ST14 transmembrane serine protease matriptase): inhibitor; GuideToPharmacology
- KLK14 (kallikrein related peptidase 14): inhibitor; GuideToPharmacology
- KLK5 (kallikrein related peptidase 5): inhibitor; GuideToPharmacology
